microRNA set: TTC33
Species: Homo sapiens
Database: miEAA, NPInter mature

microRNAs (74):
- hsa-miR-300
- hsa-miR-103a-2-5p
- hsa-miR-1226-3p
- hsa-miR-6866-3p
- hsa-miR-519e-3p
- hsa-miR-132-3p
- hsa-miR-4297
- hsa-miR-4279
- hsa-miR-3184-5p
- hsa-miR-452-3p
- hsa-miR-200a-5p
- hsa-miR-9-5p
- hsa-miR-370-3p
- hsa-miR-410-3p
- hsa-miR-487a-3p
- hsa-miR-555
- hsa-miR-3163
- hsa-miR-186-3p
- hsa-miR-1323
- hsa-miR-374a-3p
- hsa-miR-590-3p
- hsa-miR-4316
- hsa-miR-503-3p
- hsa-miR-6835-3p
- hsa-miR-93-3p
- hsa-miR-542-3p
- hsa-miR-556-3p
- hsa-miR-429
- hsa-miR-381-3p
- hsa-miR-515-3p
- hsa-miR-141-3p
- hsa-miR-106b-3p
- hsa-miR-211-3p
- hsa-miR-148a-3p
- hsa-miR-15b-5p
- hsa-miR-646
- hsa-miR-526b-3p
- hsa-miR-20b-3p
- hsa-miR-548e-3p
- hsa-miR-423-3p
- hsa-miR-362-5p
- hsa-miR-621
- hsa-miR-519d-3p
- hsa-miR-500b-5p
- hsa-miR-424-5p
- hsa-miR-371a-3p
- hsa-miR-548o-3p
- hsa-miR-107
- hsa-miR-376b-3p
- hsa-miR-16-1-3p
- hsa-miR-382-5p
- hsa-miR-610
- hsa-miR-7-2-3p
- hsa-miR-154-3p
- hsa-miR-3132
- hsa-miR-106a-3p
- hsa-miR-200c-3p
- hsa-miR-497-3p
- hsa-miR-548f-3p
- hsa-miR-558
- hsa-miR-205-5p
- hsa-miR-200b-5p
- hsa-miR-374b-3p
- hsa-miR-21-3p
- hsa-miR-3143
- hsa-miR-7-1-3p
- hsa-miR-376a-3p
- hsa-miR-330-3p
- hsa-miR-302c-3p
- hsa-miR-22-3p
- hsa-miR-331-3p
- hsa-miR-212-5p
- hsa-miR-195-3p
- hsa-miR-607
